Organism: Homo sapiens
Source: DoRothEA
Confidence scale: A (highest, curated) to E (lowest, predicted from motifs or co-expression)

Confidence A, negative mode of regulation (4):
APOA2, POU5F1, APOA1, HNF4A

Confidence A, positive mode of regulation (14):
PENK, OXT, BGLAP, PPARA, MYH6, ACTA1, MYOG, APOC2, F9, APOC3, MYOD1, CETP, APOB, TF

Transcription factor: NR2F2 (nuclear receptor subfamily 2 group F member 2)
